Organism: Homo sapiens
Source: Harmonizome dataset GO Biological Process Annotations 2025
Set type: biological process
Association: gene-biological process associations from curated gene annotations
Measurement: association by literature curation

Genes (2):
- AGMAT (agmatinase (putative))
- AZIN2 (antizyme inhibitor 2)

Gene list: agmatine biosynthetic process
The chemical reactions and pathways resulting in the formation of agmatine ((4-aminobutyl)guanidine, NH2-CH2-CH2-CH2-CH2-NH-C(-NH2)(=NH)). Agmatine is the decarboxylation product of the amino acid arginine and is an intermediate in polyamine biosynthesis. It is synthesized in the brain, stored in synaptic vesicles, accumulated by uptake, released by membrane depolarization, and inactivated by agmatinase. (Gene Ontology, GO_0097055)
Link: http://amigo.geneontology.org/amigo/term/GO:0097055
